# 17409405-Table1b

Organism: Homo sapiens
Source: Harmonizome dataset GeneSigDB Published Gene Signatures
Set type: PubMedID
Association: gene-PubMedID associations by PubMedID of publication reporting gene signature
Measurement: association by data aggregation

Genes (59):
PLAAT3, KRT86, GPRC5A, KRT18, ANXA11, LCN2, TBL1X, ANPEP, GABRP, VWA1, MLPH, ALCAM, IGFBP4, MYO5C, MALL, IDH2, MYO6, INHBB, DKK1, WFDC2, ADAMTS5, KRT81, RAB4B, PROM1, TPM4,
IGFBP3, CNN3, BACE2, TM4SF1, ENO2, DDAH1, CST6, HLA-G, BIK, SEMA3B, LOXL1, EFEMP1, HMGA1, SCCPDH, HLA-F, HLA-C, KRT15, KRT19, KLK6, IL32, FUCA1, GAD1, TNFAIP2, UGCG, KRT8,
PSMB9, FUT3, METRN, HLA-B, CCN1, CLDN4, PSMB8, CLDN7, NR2F2

Study: PMID:17409405
Link: http://genesigdb.org/genesigdb/signaturedetail.jsp?signatureId=17409405-Table1b
